HBV genotype D polymerase (gene: P)
Homo sapiens, Enrichr library Virus-Host PPI P-HIPSTer 2020

Set type: human proteins that interact, or are predicted to interact, with a virus or viral protein
Resource: http://phipster.org/

Genes (34):
- PKM (pyruvate kinase M1/2)
- FN1 (fibronectin 1)
- U2AF2 (U2 small nuclear RNA auxiliary factor 2)
- YWHAG (tyrosine 3-monooxygenase/tryptophan 5-monooxygenase activation protein gamma)
- SRC (SRC proto-oncogene, non-receptor tyrosine kinase)
- MSN (moesin)
- ESR1 (estrogen receptor 1)
- NPM1 (nucleophosmin 1)
- BRCA1 (BRCA1 DNA repair associated)
- EZR (ezrin)
- HSPA4 (heat shock protein family A (Hsp70) member 4)
- ATM (ATM serine/threonine kinase)
- ARRB2 (arrestin beta 2)
- GRB2 (growth factor receptor bound protein 2)
- YWHAE (tyrosine 3-monooxygenase/tryptophan 5-monooxygenase activation protein epsilon)
- BAG3 (BAG cochaperone 3)
- APP (amyloid beta precursor protein)
- SF3B1 (splicing factor 3b subunit 1)
- CTNNB1 (catenin beta 1)
- YWHAB (tyrosine 3-monooxygenase/tryptophan 5-monooxygenase activation protein beta)
- STAT1 (signal transducer and activator of transcription 1)
- TERT (telomerase reverse transcriptase)
- EP300 (EP300 lysine acetyltransferase)
- TP53 (tumor protein p53)
- YWHAQ (tyrosine 3-monooxygenase/tryptophan 5-monooxygenase activation protein theta)
- SFN (stratifin)
- TUBB (tubulin beta class I)
- YWHAH (tyrosine 3-monooxygenase/tryptophan 5-monooxygenase activation protein eta)
- CD8A (CD8 subunit alpha)
- STAT3 (signal transducer and activator of transcription 3)
- YWHAZ (tyrosine 3-monooxygenase/tryptophan 5-monooxygenase activation protein zeta)
- VARS1 (valyl-tRNA synthetase 1)
- SMAD3 (SMAD family member 3)
- ELAVL1 (ELAV like RNA binding protein 1)
